Organism: Xenopus laevis
Source: Alliance of Genome Resources disease annotations
Evidence codes: IEA electronic annotation

Associated genes (2):
- ppp1cb.L (protein phosphatase 1, catalytic subunit, beta isozyme L homeolog): implicated via orthology, IEA based on PPP1CB (Hsa)
- ppp1cb.S (protein phosphatase 1, catalytic subunit, beta isozyme S homeolog): implicated via orthology, IEA based on PPP1CB (Hsa)

Disease: Noonan syndrome-like disorder with loose anagen hair 2
A Noonan syndrome-like disorder with loose anagen hair that has material basis in heterozygous mutation in the PPP1CB gene on chromosome 2p23.
Identifier: DOID:0080693
Synonyms: NSLH2; PPP1CB-RELATED CONDITION
Parent terms: is a Noonan syndrome-like disorder with loose anagen hair
